microtubule organizing center (GO:0005815)
Rattus norvegicus, miEAA, GO Annotations indirect mature

microRNAs (1):
- rno-miR-290
